Relations of Homo sapiens CSRP1 in curated interaction databases, through Pathway Commons

CSRP1 interacts with ACAA2 (BioGRID) [PMID 26344197]; ACTN1 (BioGRID/HPRD) [PMID 10926853]; APP (BioGRID) [PMID 21832049]; ARL3 (BioGRID) [PMID 35831314]; ASCC1 (BioGRID) [PMID 26924529]; ASCC2 (BioGRID) [PMID 26924529]; ATF2 (BIND) [PMID 15546613]; ATG5 (BioGRID) [PMID 33024031]; B3GNT2 (BioGRID) [PMID 33961781]; BAG3 (BioGRID) [PMID 23824909]; BCAR1 (IntAct) [PMID 28007913]; BMI1 (BioGRID) [PMID 24457600]; CA9 (IntAct/BioGRID) [PMID 32296183]; CANX (IntAct/BioGRID) [PMID 29568061]; CDK9 (BioGRID) [PMID 26209609]; CFL1 (BioGRID) [PMID 26344197]; CFTR (IntAct) [PMID 29924966]; CHMP4C (BioGRID) [PMID 31586073]; CNTRL (IntAct/BioGRID) [PMID 26638075]; E2F1 (BIND) [PMID 11799066, 11799067, 15706352, 15731768]; E2F2 (BIND) [PMID 15706352]; E2F3 (BIND) [PMID 15706352]; E2F4 (BIND) [PMID 11799066, 11799067, 15525513, 15706352, 15782160, 15861133]; EGFR (IntAct/BioGRID) [PMID 20029029, 31980649]; EGR2 (BIND) [PMID 11909874].
CSRP1 interacts with EGR3 (BIND) [PMID 11909874]; ESR1 (IntAct/BioGRID) [PMID 25640309]; ESR2 (BioGRID) [PMID 29509190]; EZH2 (BioGRID) [PMID 36517590]; FOLR1 (BioGRID) [PMID 34185411]; FOXM1 (BIND) [PMID 15654331]; FUBP3 (BioGRID) [PMID 26344197]; GRB2 (IntAct/BioGRID) [PMID 21706016]; HDAC6 (BioGRID) [PMID 35676659]; HNRNPH1 (BioGRID) [PMID 26760575]; HSPA8 (BioGRID) [PMID 35271311]; HSPB1 (BioGRID) [PMID 26344197]; JARID2 (BIND) [PMID 15542826]; JUN (BIND) [PMID 15546613]; KDM5A (BIND) [PMID 15949438]; MACF1 (BioGRID) [PMID 22863883]; MAPT (IntAct) [PMID 35063084]; MBD1 (BIND) [PMID 14633992]; MECP2 (BIND) [PMID 14633992]; MED6 (BIND) [PMID 15808511]; MSX2 (BioGRID) [PMID 35356984]; MYC (BioGRID) [PMID 35013218]; MYO10 (BioGRID) [PMID 36861887]; NHLRC2 (BioGRID) [PMID 30397336]; NUP214 (BioGRID) [PMID 26344197].
CSRP1 interacts with PARP1 (BIND) [PMID 15808511]; PGK1 (BioGRID) [PMID 35831314]; PLEKHA4 (BioGRID) [PMID 31091453]; POLR2A (BIND) [PMID 15899964]; PRKAR2A (BioGRID) [PMID 22863883]; PRKN (BioGRID) [PMID 35256949]; PTCHD1 (IntAct) [PMID 36769003]; RAB11A (BioGRID) [PMID 37232246]; RAB25 (BioGRID) [PMID 37232246]; RB1 (BIND) [PMID 15949438]; RBL2 (BIND) [PMID 15525513, 15861133]; REEP1 (IntAct/BioGRID) [PMID 32296183]; RHOBTB1 (BIND) [PMID 15949438]; RNF2 (BioGRID) [PMID 24457600]; RPL11 (BioGRID) [PMID 35073964]; SMARCA4 (BIND) [PMID 15780937]; SPHK1 (IntAct) [PMID 25216046]; SPOP (BioGRID) [PMID 32905556]; SUZ12 (BioGRID) [PMID 24457600]; TAF1 (BIND) [PMID 12808131, 15899964, 15988478]; TALDO1 (BioGRID) [PMID 26344197]; TES (BioGRID) [PMID 28378594]; THRA (BIND) [PMID 15808511]; TRIM67 (BioGRID) [PMID 36215168]; TRIP4 (BioGRID) [PMID 26924529].
CSRP1 interacts with UBQLN2 (BioGRID) [PMID 33277362]; UFM1 (BioGRID) [PMID 26344197]; YBX3 (BioGRID) [PMID 22863883]; ZBTB33 (BIND) [PMID 15543138]; ZRANB1 (BioGRID) [PMID 35944360].